Organism: Homo sapiens
Source: Harmonizome dataset HMDB Metabolites of Enzymes
Set type: metabolite
Association: protein-metabolite associations by manual literature curation
Measurement: association by literature curation

Genes (34):
LIPA, MOGAT3, APOE, LIPF, APOA4, PLB1, CPT2, APOA5, DGAT2, CPT1B, LIPC, CPT1A, LPL, APOC3, MOGAT1, DGAT1, MOGAT2, CES1, CD36, APOA1, P4HB, MTTP, PNPLA3, MGLL, CETP,
APOB, PNLIPRP1, PNPLA4, PNLIP, PNLIPRP2, LIPG, CEL, SLC27A1, LIPE

Set: TG(14:0/18:1(11Z)/20:3n6)
Link: http://www.hmdb.ca/metabolites/HMDB42349
